GO term: malate-aspartate shuttle
Species: Candida albicans SC5314
Database: Gene Ontology annotations
Description: The process of transferring reducing equivalents from NADH in the cytosol to the mitochondria via malate. Cytosolic aspartate aminotransferase converts aspartate to oxaloacetate, and cytosolic malate dehydrogenase uses NADH to convert oxaloacetate to malate in the cytosol; the malate-alpha-ketoglutarate carrier then transports the malate into the mitochondria where mitochondrial malate dehydrogenase uses NAD to convert malate back to oxaloacetate; the electrons on the reduced NADH are then available for use in the electron transport chain; mitochondrial aspartate aminotransferase converts oxaloacetate to aspartate, and the glutamate-aspartate carrier transports the aspartate back to the cytosol to complete the cycle.
Identifier: GO:0043490
Synonyms: malate aspartate shuttle; malate/aspartate shuttle; malate:aspartate shuttle
Parent terms: is a NAD+ metabolic process
Aspect: biological process
Evidence codes: IBA biological aspect of ancestor

Genes annotated directly (2):
- CAALFM_CR05480WA (mitochondrial 2-oxodicarboxylate carrier): involved in, IBA
- AGC1 (amino acid transporter): involved in, IBA
